Organism: Drosophila melanogaster
Source: Gene Ontology annotations
Aspect: biological process
Evidence codes: NAS non-traceable author statement

Genes annotated directly (4):
- Incenp (Inner centromere protein): involved in, NAS PMID:18268101
- aust (australin): involved in, NAS PMID:18268101
- aurB (aurora B): involved in, NAS PMID:18268101
- Det (Deterin): involved in, NAS PMID:18268101

Complexes and other annotated entities (1):
- Chromosomal passenger complex, meiotic variant: involved in, NAS PMID:18268101

GO term: meiotic sister chromatid segregation
The cell cycle process in which sister chromatids are organized and then physically separated and randomly apportioned to two sets during the second division of the meiotic cell cycle.
Identifier: GO:0045144
Synonyms: meiosis II, chromosome segregation
Parent terms: is a sister chromatid segregation; is a meiotic chromosome segregation; is a chromosome organization involved in meiotic cell cycle; part of meiosis II
